Cnot6
Mus musculus, miEAA, miRTarBase mature

microRNAs (5):
mmu-miR-124-3p, mmu-miR-149-5p, mmu-miR-19b-3p, mmu-miR-24-3p, mmu-miR-324-3p
